Organism: Candida albicans SC5314
Source: Gene Ontology annotations
Aspect: molecular function
Evidence codes: IBA biological aspect of ancestor

Genes annotated directly (1):
- CAALFM_C208420WA: enables, IBA

GO term: DNA-7-methylguanine glycosylase activity
Catalysis of the reaction: DNA containing 7-methylguanine + H2O = DNA with abasic site + 7-methylguanine. This reaction is the hydrolysis of DNA by cleavage of the N-C1' glycosidic bond between the damaged DNA 7-methylguanine and the deoxyribose sugar to remove the 7-methylguanine, leaving an abasic site.
Identifier: GO:0043916
Parent terms: is a alkylbase DNA N-glycosylase activity
